TFIIA-class transcription factor complex binding
Saccharomyces cerevisiae S288C, Gene Ontology annotations

Binding to a general RNA polymerase II transcription factor belonging to the TFIIA complex, one of the complexes involved in formation of the preinitiation complex (PIC) by RNA polymerase II and defined as a basal or general transcription factor.

Identifier: GO:0001092
Synonyms: TFIIA-class transcription factor binding
Parent terms: is a RNA polymerase II general transcription initiation factor binding
Aspect: molecular function
Evidence codes: IPI physical interaction

Genes annotated directly (1):
- SPT15 (TATA-binding protein): enables, IPI with TOA1, TOA2 PMID:8610010
